# ZNF530 human tf ARCHS4 coexpression

Organism: Homo sapiens
Source: Enrichr library ARCHS4 TFs Coexp
Set type: genes whose expression correlates most with the named gene across public RNA-seq samples
Resource: http://amp.pharm.mssm.edu/archs4

Genes (299):
AANAT, ABCB9, AC004076.7, AC004980.9, AC073551.1, AC110926.4, AC156455.2, ACKR2, ACOXL, ACTG1P9, ADAMTS7P4, ADGRD2, AL353898.1, AL365202.1, ALG10B, ALG11, ALG14, ANKLE1, ANKRD30B, AP003068.18, AP006285.1, AP006285.2, ARL17B, ASB3, ASB4,
ASS1P11, ATP1A4, ATP6V0A2, BARD1, C1orf167, C2orf81, C2orf92, C7, CABP4, CACNB4, CARM1LP, CASP2, CATIP, CATSPER2, CATSPERB, CCDC122, CCDC127, CCDC144CP, CCDC157, CCDC200, CCDC38, CEACAM22P, CEP76, CEP89, CFAP69,
CFAP74, CFAP92, CFAP97D1, CH17-472G23.2, CH17-60O17.11, CHAF1B, CHEK1, CHRNB1, CLLU1, CMC2, CNTLN, CRX, CRYBB2P1, CTB-167G5.7, CTD-2521M24.4, CTD-2547L16.3, CTD-2554C21.2, CTD-3105H18.18, CXorf49, CXorf49B, CYB5R5, CYP46A1, DCLRE1C, DELEC1, DEPDC4,
DMBT1L1, DOCK8-AS1, DRC8, DYNAP, ECD, EFCAB11, EFCAB12, EFCAB5, EOLA2, ESCO2, F2RL3, FAM133DP, FBXW10, FER1L5, FIGNL1, FLJ42102, FOXL2NB, FRG1HP, GADL1, GALR1, GCSAML, GPR50, GRM6, GSTO2, GTF2IP7,
GYG2P1, HAP1, HCAR1, HLA-L, HMGB1P12, HRH4, HTN1, HTR6, HYKK, IGFL4, IGHVII-44-2D, INO80C, IRAK1BP1, ITGB3BP, IZUMO2, KB-1980E6.2, KCNG4, KCNJ5, KCNMB3, KCNV1, KCTD19, KIR3DX1, KLC3, KLF8, KLHL23,
LCN15, LDHAL6CP, LGSN, LHFPL5, LINC02898, LLPH, LPO, LRRC49, LRRC74B, LRRC74BNL, LRTM1, LYRM4, LYRM7, MCM9, MCMDC2, MKRN9P, MORN3, MTND4P11, NBPF3, NDUFAF6, NDUFB1P2, NKAP, NME6, NPAP1, NPFFR1,
NXNL2, ODCP, OLA1P3, OR6M1, OR7D2, OTUD6A, P2RX5-TAX1BP3, PAAF1, PAPLN, PCBD2, PCDHA9, PCDHB1, PCDHGA6, PCDHGA8, PDCD6IPP2, PDE4C, PIWIL2, PKD1L2, PLAGL1, PNLIPP1, POLN, PPIE, PPP5D1P, PRR3, PSMG2,
PTPN2, PTRHD1, RAD51, RAD51D, RP1-217P22.2, RP1-76C18.1, RP11-111M22.2, RP11-114G11.3, RP11-172F4.2, RP11-231P20.2, RP11-266L9.1, RP11-307A17.2, RP11-30L15.4, RP11-386I23.1, RP11-44F14.1, RP11-453N18.1, RP11-455G16.1, RP11-497H16.7, RP11-515E23.1, RP11-526A4.1, RP11-561O4.1, RP11-568J23.1, RP11-570L14.1, RP11-669B18.1, RP11-749H20.3,
RP11-74M13.4, RP11-791G16.2, RP11-805L22.2, RP4-635E18.9, RP5-1000K24.2, RP5-1056L3.3, RP5-1198O20.5, RPL31P15, RPL32P28, RPS15AP18, RPS17P1, RPS4XP5, RRN3P1, SCLY, SEC22A, SELENOV, SEPTIN14, SFXN2, SH2D6, SHC4, SIGLEC8, SLC14A2, SLC22A25, SLC25A5P7, SLC26A8,
SLC30A2, SLFN12L, SPATA6L, SPC24, SPDYE21, SPMIP5, ST6GALNAC4P1, SULT1C5P, SUZ12P1, TAF7, TCF23, THAP6, TIMM21, TMC2, TMEM105, TMEM170A, TMEM186, TMEM213, TMEM216, TMEM39B, TPTE2P2, TRAPPC3L, TRIM73, TSEN2, TSLIG3C,
TSPAN10, TVP23C, TYW5, UQCRHL, USHBP1, USP29, VRK3, XPNPEP3, YWHAQP5, ZBTB3, ZBTB8B, ZDHHC15, ZNF101, ZNF169, ZNF20, ZNF22, ZNF233, ZNF234, ZNF273, ZNF274, ZNF320, ZNF333, ZNF382, ZNF385C, ZNF442,
ZNF470, ZNF486, ZNF519, ZNF527, ZNF548, ZNF559, ZNF566, ZNF567, ZNF595, ZNF665, ZNF713, ZNF716, ZNF774, ZNF789, ZNF8, ZNF813, ZNF814, ZNF835, ZNF850, ZNF875, ZNF93, ZNF99, ZPBP2, ZSCAN5A
